# Brain Injuries

Organism: Homo sapiens
Source: miEAA, MNDR precursor

microRNAs (141):
- hsa-mir-1302-1
- hsa-let-7f-1
- hsa-mir-512-2
- hsa-mir-125b-2
- hsa-mir-941-1
- hsa-mir-181b-2
- hsa-mir-486-1
- hsa-mir-378d-2
- hsa-mir-514a-1
- hsa-mir-450a-2
- hsa-mir-1-2
- hsa-mir-181a-1
- hsa-mir-16-2
- hsa-mir-138-1
- hsa-mir-376a-2
- hsa-mir-128-1
- hsa-mir-153-1
- hsa-mir-135a-1
- hsa-mir-548d-1
- hsa-mir-105-1
- hsa-mir-516a-1
- hsa-mir-320d-2
- hsa-mir-550a-3
- hsa-mir-24-1
- hsa-mir-1302-8
- hsa-mir-103b-1
- hsa-mir-451a
- hsa-mir-513a-1
- hsa-mir-7-3
- hsa-mir-9-2
- hsa-mir-138-2
- hsa-mir-320c-1
- hsa-mir-516b-2
- hsa-mir-548a-2
- hsa-mir-1302-2
- hsa-mir-329-2
- hsa-mir-550b-2
- hsa-mir-509-2
- hsa-mir-1972-1
- hsa-mir-124-3
- hsa-mir-29b-2
- hsa-mir-103b-2
- hsa-mir-92a-2
- hsa-mir-128-2
- hsa-mir-1184-1
- hsa-mir-19b-2
- hsa-mir-514a-3
- hsa-mir-1302-5
- hsa-mir-450a-1
- hsa-mir-941-4
- hsa-mir-509-3
- hsa-mir-124-2
- hsa-mir-526a-2
- hsa-mir-181a-2
- hsa-mir-16-1
- hsa-mir-519a-2
- hsa-mir-101-1
- hsa-mir-26a-1
- hsa-mir-664a
- hsa-mir-19b-1
- hsa-mir-30c-1
- hsa-mir-103a-2
- hsa-mir-196a-1
- hsa-let-7a-3
- hsa-mir-196a-2
- hsa-mir-153-2
- hsa-mir-1233-2
- hsa-mir-1-1
- hsa-mir-516b-1
- hsa-mir-92a-1
- hsa-mir-3130-2
- hsa-let-7a-1
- hsa-mir-550a-1
- hsa-mir-199a-2
- hsa-mir-26a-2
- hsa-mir-9-1
- hsa-mir-3179-3
- hsa-mir-1233-1
- hsa-mir-199a-1
- hsa-mir-101-2
- hsa-mir-514a-2
- hsa-mir-1302-4
- hsa-mir-24-2
- hsa-let-7a-2
- hsa-mir-521-2
- hsa-mir-548a-3
- hsa-mir-1302-7
- hsa-mir-513a-2
- hsa-mir-516a-2
- hsa-mir-663a
- hsa-mir-133a-1
- hsa-mir-518a-2
- hsa-mir-129-1
- hsa-mir-30c-2
- hsa-mir-125b-1
- hsa-mir-7-2
- hsa-mir-135a-2
- hsa-mir-29b-1
- hsa-mir-550b-1
- hsa-mir-320c-2
- hsa-mir-1285-1
- hsa-mir-181b-1
- hsa-mir-371a
- hsa-mir-7-1
- hsa-mir-320d-1
- hsa-mir-105-2
- hsa-mir-941-3
- hsa-mir-509-1
- hsa-mir-194-1
- hsa-mir-194-2
- hsa-mir-124-1
- hsa-mir-203a
- hsa-mir-9-3
- hsa-mir-519a-1
- hsa-mir-133a-2
- hsa-mir-515-2
- hsa-mir-521-1
- hsa-mir-376a-1
- hsa-mir-129-2
- hsa-mir-1302-3
- hsa-mir-3130-1
- hsa-mir-550a-2
- hsa-mir-103a-1
- hsa-mir-329-1
- hsa-mir-515-1
- hsa-mir-3179-2
- hsa-mir-518a-1
- hsa-mir-3179-1
- hsa-mir-1285-2
- hsa-mir-1302-6
- hsa-mir-320b-1
- hsa-let-7f-2
- hsa-mir-151a
- hsa-mir-378d-1
- hsa-mir-548a-1
- hsa-mir-548d-2
- hsa-mir-320b-2
- hsa-mir-526a-1
- hsa-mir-512-1
- hsa-mir-218-1
- hsa-mir-218-2
